Organism: Homo sapiens
Source: Harmonizome dataset TargetScan Predicted Conserved microRNA Targets
Set type: microRNA
Association: target gene-microRNA associations predicted using conserved miRNA seed sequences
Measurement: association by computational motif search

Genes (322):
DENR, GXYLT1, LCLAT1, RAVER1, SIM1, BRCA2, GJA5, FAM222A, MDFIC, SSPN, ZNF384, LPCAT1, KLF3, FOXN2, ZNF546, AGO1, CDK4, MYOD1, SLC30A6, HAVCR2, CNOT8, NUSAP1, BOC, FCGR3A, CYP51A1,
LOC100130357, WWC3, TIMM8B, GNPNAT1, TOMM70, SIKE1, ARHGAP35, KCNE3, ARL3, ARID2, CDK2, PPP3R1, TBC1D22B, TSPYL5, ZNF275, POLR2J3, SPIN1, CNOT7, KLHDC8B, MAP3K1, TMTC4, KATNBL1, YWHAE, TLR7, FMN1,
ZDHHC9, SIRPB2, MAP3K13, PAPLN, ATCAY, CLCN5, ANGPT2, LHX6, DHX33, CUL5, KANSL1, ARHGAP39, CDKN1C, GABRB2, UBE2W, FCGRT, KCNN3, STIM2, DLEU7, TMOD2, FBXO27, PCOLCE2, SETD1B, NFE2L1, SLFN5,
CDK16, NDST3, STXBP1, SLC35F1, SHANK3, LMO4, EYA4, UST, CNTLN, ZBED5, TSTD3P, FAM120A2P, CREBL2, BRPF3, PADI1, ZFAND5, RDH10, SAMD13, MTFMT, ZFYVE27, BSN, SEPTIN11, LYVE1, DENND1A, ZC3H12A,
AFAP1L2, ACTN4, KIF24, CDS1, STK39, DGKI, NOTCH2, ALCAM, PIK3R1, TARDBP, PDCL, RAB1A, SMNDC1, DCTD, LRRC57, RPL22, ZNF592, RANBP10, SLC9A6, ZCCHC14, PKIA, HLA-DOA, CNBP, POGLUT1, NEGR1,
RABL3, DDX23, ARID3B, HNRNPA2B1, RNF150, B3GALNT2, CSRNP2, C18orf32, CDC27, ARPP19, CREBZF, BEND4, GADL1, RTL8C, MAP3K2, CACNA1C, TIMP2, PHOX2B, PHIP, RPL17-C18orf32, GDNF, KLRG1, DCAKD, SBNO1, APPL2,
FNDC3A, ACTR1A, CSNK1G2, HSD17B12, ASIC1, PTGER3, GPBP1, FOXM1, CD164, PTPRU, PPP2R5D, ELL2, BCORL1, KCNIP1, GPR155, NTM, GABPA, NOS1, WASF2, COL5A2, BCLAF3, ISYNA1, MTTP, TAPBP, WDR81,
SSH2, FGA, HMGB1, FBXL19, RASAL2, GGA2, RCHY1, HSPB8, VPREB3, KIF5A, USP12, NLGN1, QKI, MAP1B, DNAJC18, CTXN2, PLEKHO2, LALBA, KCMF1, GAB3, KAT7, AK4, LMOD1, ETV1, DCX,
CELF1, CREBBP, PRKCA, SHMT2, PHLPP1, HYCC2, CCDC47, NXN, CNR1, SAMD4B, SP7, FMO2, MMP2, RPGRIP1L, OLFM3, YPEL2, JPH4, USP14, NFIB, OSBPL6, ADAMTS9, SLAIN2, ARHGEF40, GRIPAP1, DCUN1D5,
PLSCR4, MATR3, CAMTA2, TNRC6C, B3GNT1, LARP1, DCAF11, TNRC6A, CHRDL1, STK4, SLC9A1, NEUROG2, STING1, CYTH1, ANKRD50, ARRDC3, TMEM64, SLC37A3, BCL7A, FOXP2, CBFA2T2, G2E3, PHLPP2, FRYL, TOB2,
BRIP1, ARRB1, NUDT4, KDM5A, DSEL, TLK2, NHLRC2, ZDHHC3, CTDSP2, SREK1IP1, SECISBP2L, CPEB2, RPRD2, SLC5A3, KMT2D, SCAI, IGSF9B, ADAT2, GFRA1, IKZF4, VCPIP1, GSPT1, PPIL6, ACVR2A, UBXN7,
CAMK2A, NUCKS1, LRRC55, DTX3L, KCTD12, ELAPOR2, FGF23, RUNX1T1, MAP3K3, ONECUT2, GK5, PSD2, SAP30BP, ZXDC, ITGB8, RAB3B, KPNA1, NCKAP5L, ZMAT3, NFAT5, RIMS3, STRBP, RHOQ, GRK3, KCNK15,
WWTR1, SH3TC2, ARHGAP26, SMYD1, CTNND1, SGCD, MR1, CDK6, HCN4, KCNA1, SLC8A2, BTRC, LASP1, MLEC, MIEF1, IPCEF1, SMC1A, PDXK, INO80D, TNRC6B, ERBB4, CLIC5

Gene list: hsa-miR-4756-3p
Link: http://www.targetscan.org/cgi-bin/targetscan/vert_70/targetscan.cgi?mirg=hsa-miR-4756-3p
